GOBP_REGULATION_OF_BONE_RESORPTION
Homo sapiens, MSigDB 2026.2.Hs, GO biological process

regulation of bone resorption

Exact source: GO:0045124

Members (39):
- ADAM8 (ADAM metallopeptidase domain 8)
- ARAP1 (ArfGAP with RhoGAP domain, ankyrin repeat and PH domain 1)
- BGLAP (bone gamma-carboxyglutamate protein)
- CALCA (calcitonin related polypeptide alpha)
- CARTPT (CART prepropeptide)
- CD38 (CD38 molecule)
- CSF1R (colony stimulating factor 1 receptor)
- CSK (C-terminal Src kinase)
- DCSTAMP (dendrocyte expressed seven transmembrane protein)
- DEF8 (differentially expressed in FDCP 8 homolog)
- DLK1 (delta like non-canonical Notch ligand 1)
- DUSP18 (dual specificity phosphatase 18)
- GPR137 (G protein-coupled receptor 137)
- GPR137B (G protein-coupled receptor 137B)
- IL6 (interleukin 6)
- INPP5D (inositol polyphosphate-5-phosphatase D)
- ITGB1 (integrin subunit beta 1)
- ITGB3 (integrin subunit beta 3)
- KISS1 (KiSS-1 metastasis suppressor)
- KISS1R (KISS1 receptor)
- MC4R (melanocortin 4 receptor)
- NF1 (neurofibromin 1)
- P2RX7 (purinergic receptor P2X 7)
- PDK4 (pyruvate dehydrogenase kinase 4)
- PLEKHM1 (pleckstrin homology and RUN domain containing M1)
- PRKCA (protein kinase C alpha)
- RUFY4 (RUN and FYVE domain containing 4)
- S1PR1 (sphingosine-1-phosphate receptor 1)
- SIGLEC15 (sialic acid binding Ig like lectin 15)
- SLC4A2 (solute carrier family 4 member 2)
- SPP1 (secreted phosphoprotein 1)
- SRC (SRC proto-oncogene, non-receptor tyrosine kinase)
- SYK (spleen associated tyrosine kinase)
- TMEM119 (transmembrane protein 119)
- TMEM64 (transmembrane protein 64)
- TNFAIP3 (TNF alpha induced protein 3)
- TNFRSF11A (TNF receptor superfamily member 11a)
- TNFSF11 (TNF superfamily member 11)
- UBASH3B (ubiquitin associated and SH3 domain containing B)
